Set: SPHK2
Species: Homo sapiens
Database: Harmonizome dataset Pathway Commons Protein-Protein Interactions
Description: sphingosine kinase 2. This gene encodes one of two sphingosine kinase isozymes that catalyze the phosphorylation of sphingosine into sphingosine 1-phosphate. Sphingosine 1-phosphate mediates many cellular processes including migration, proliferation and apoptosis, and also plays a role in several types of cancer by promoting angiogenesis and tumorigenesis. The encoded protein may play a role in breast cancer proliferation and chemoresistance. Alternatively spliced transcript variants encoding multiple isoforms have been observed for this gene. [provided by RefSeq, Aug 2011] (NCBI Entrez Gene Database, 56848)
Link: http://www.ncbi.nlm.nih.gov/gene/56848
Set type: interacting protein
Association: protein-protein associations from low-throughput or high-throughput protein-protein interaction data
Measurement: association by data aggregation

Genes (24):
- FHL2 (four and a half LIM domains 2)
- FYN (FYN proto-oncogene, Src family tyrosine kinase)
- H3C2 (H3 clustered histone 2)
- HECW2 (HECT, C2 and WW domain containing E3 ubiquitin protein ligase 2)
- HRAS (HRas proto-oncogene, GTPase)
- LYN (LYN proto-oncogene, Src family tyrosine kinase)
- MAPK1 (mitogen-activated protein kinase 1)
- MAPK3 (mitogen-activated protein kinase 3)
- NRAS (NRAS proto-oncogene, GTPase)
- PDGFA (platelet derived growth factor subunit A)
- PRKCA (protein kinase C alpha)
- PRKCB (protein kinase C beta)
- PRKCD (protein kinase C delta)
- PRKCE (protein kinase C epsilon)
- PRKCG (protein kinase C gamma)
- PRKCH (protein kinase C eta)
- PRKCI (protein kinase C iota)
- PRKCQ (protein kinase C theta)
- PRKCZ (protein kinase C zeta)
- PRKD1 (protein kinase D1)
- PRKD2 (protein kinase D2)
- PRKD3 (protein kinase D3)
- S1PR1 (sphingosine-1-phosphate receptor 1)
- STAT4 (signal transducer and activator of transcription 4)
